Compound: AMINOLEVULINIC ACID
Species: Homo sapiens
Database: Probes & Drugs

Targets (5):
- ALAD (aminolevulinate dehydratase): substrate, inducer; covalent
- GABRR1 (gamma-aminobutyric acid type A receptor subunit rho1): cellular pActivity 4.89
- PPOX (protoporphyrinogen oxidase): modulator
- AMPC: biochemical pActivity 4.65
- NCKAP1 (NCK associated protein 1): substrate; covalent
